Gene list: Marvel
Species: Homo sapiens
Database: Enrichr library Pfam InterPro Domains
Set type: genes whose proteins contain a domain or belong to a family
Resource: ftp://ftp.ebi.ac.uk/pub/databases/interpro/

Genes (26):
IPR008253, PLP2, CMTM2, CMTM4, SYNGR1, MYADM, CMTM8, SYPL1, OCLN, CKLF, SYP, MALL, CMTM6, SYNGR3, MAL, PLLP, SYNGR4, SYNPR, CMTM5, MARVELD3, SYPL2, MAL2, SYNGR2, MARVELD2, CMTM7,
CMTM3
